GO term: AMP transmembrane transporter activity
Species: Bos taurus
Database: Gene Ontology annotations
Description: Enables the transfer of AMP, adenosine monophosphate, from one side of a membrane to the other.
Identifier: GO:0080122
Synonyms: adenosine monophosphate transmembrane transporter activity
Parent terms: is a adenine nucleotide transmembrane transporter activity; is a purine ribonucleotide transmembrane transporter activity
Aspect: molecular function
Evidence codes: IEA electronic annotation

Genes annotated directly (1):
- SLC25A42 (solute carrier family 25 member 42): enables, IEA
